GO term: B cell receptor apoptotic signaling pathway
Species: Sus scrofa
Database: Gene Ontology annotations
Description: An extrinsic apoptotic signaling pathway initiated by the cross-linking of an antigen receptor on a B cell.
Identifier: GO:1990117
Synonyms: B cell receptor extrinsic apoptotic signaling pathway
Parent terms: is a B cell receptor signaling pathway; is a extrinsic apoptotic signaling pathway; part of B cell apoptotic process
Aspect: biological process
Evidence codes: IEA electronic annotation

Genes annotated directly (2):
- BAX (BCL2 associated X, apoptosis regulator): involved in, IEA
- NFKBIZ (NFKB inhibitor zeta): involved in, IEA
